Nfe2 (nuclear factor, erythroid derived 2)
Mus musculus, DoRothEA

Confidence scale: A (highest, curated) to E (lowest, predicted from motifs or co-expression)

Confidence C, positive mode of regulation (47):
- Pik3ap1 (phosphoinositide-3-kinase adaptor protein 1)
- Inpp5d (inositol polyphosphate-5-phosphatase D)
- Prkcb (protein kinase C, beta)
- Tbxas1 (thromboxane A synthase 1, platelet)
- Mical2 (microtubule associated monooxygenase, calponin and LIM domain containing 2)
- Stk10 (serine/threonine kinase 10)
- Map2k3 (mitogen-activated protein kinase kinase 3)
- Snx29 (sorting nexin 29)
- Gna12 (guanine nucleotide binding protein, alpha 12)
- Dab2ip (disabled 2 interacting protein)
- Plb1 (phospholipase B1)
- Efhb (EF hand domain family, member B)
- Arid1a (AT-rich interaction domain 1A)
- Scarb1 (scavenger receptor class B, member 1)
- Fyb1 (FYN binding protein 1)
- Sh3bp5 (SH3-domain binding protein 5 (BTK-associated))
- Fhad1 (forkhead-associated phosphopeptide binding domain 1)
- Sema4d (sema domain, immunoglobulin domain (Ig), transmembrane domain (TM) and short cytoplasmic domain, (semaphorin) 4D)
- Ptpre (protein tyrosine phosphatase receptor type E)
- Tns1 (tensin 1)
- Dst (dystonin)
- Zbtb20 (zinc finger and BTB domain containing 20)
- Pisd (phosphatidylserine decarboxylase)
- Nabp1 (nucleic acid binding protein 1)
- Slc25a37 (solute carrier family 25, member 37)
- Camk2g (calcium/calmodulin-dependent protein kinase II gamma)
- Map4 (microtubule-associated protein 4)
- Tbxa2r (thromboxane A2 receptor)
- Rgs3 (regulator of G-protein signaling 3)
- Ptk2 (PTK2 protein tyrosine kinase 2)
- Sh2d6 (SH2 domain containing 6)
- Dennd3 (DENN domain containing 3)
- Adgrv1 (adhesion G protein-coupled receptor V1)
- Egln3 (egl-9 family hypoxia-inducible factor 3)
- Foxk1 (forkhead box K1)
- Ubc (ubiquitin C)
- Adck1 (aarF domain containing kinase 1)
- Sh3tc1 (SH3 domain and tetratricopeptide repeats 1)
- Kcnma1 (potassium large conductance calcium-activated channel, subfamily M, alpha member 1)
- Prdm10 (PR domain containing 10)
- Rreb1 (ras responsive element binding protein 1)
- Prr5 (proline rich 5 (renal))
- Gclc (glutamate-cysteine ligase, catalytic subunit)
- Ergic1 (endoplasmic reticulum-golgi intermediate compartment 1)
- Rere (arginine glutamic acid dipeptide (RE) repeats)
- Dysf (dysferlin)
- Stk40 (serine/threonine kinase 40)
